# establishment or maintenance of transmembrane electrochemical gradient

Organism: Mus musculus
Source: Gene Ontology annotations
Aspect: biological process
Evidence codes: IEA electronic annotation; ISO sequence orthology; ISS sequence or structural similarity; NAS non-traceable author statement

The directed movement of ions to establish or maintain an electrochemical gradient across a membrane by means of some agent such as a transporter or pore.

Genes annotated directly (6):
- Atp1a1 (ATPase, Na+/K+ transporting, alpha 1 polypeptide): involved in, NAS PMID:24688018
- Fxyd2 (FXYD domain-containing ion transport regulator 2): involved in, NAS PMID:24688018
- Slc22a1 (solute carrier family 22 (organic cation transporter), member 1): involved in, ISO; IEA
- Atp1b1 (ATPase, Na+/K+ transporting, beta 1 polypeptide): involved in, NAS PMID:24688018
- Bak1 (BCL2-antagonist/killer 1): involved in, ISS; IEA; ISO
- Bax (BCL2-associated X protein): involved in, ISS; IEA; ISO

Genes annotated directly: involved in, IEA (7):
Atp12a, Atp1a2, Atp1a3, Atp1a4, Atp1b2, Atp1b3, Cpox

Complexes and other annotated entities (1):
- Sodium:potassium-exchanging ATPase complex, FXYD2 variant: involved in, NAS PMID:24688018

Identifier: GO:0010248
Parent terms: is a monoatomic ion transmembrane transport
